Structure: hepatic primordium parenchyma
Species: Mus musculus
Database: Alliance of Genome Resources curated wild-type expression
Identifier: EMAPA:16848
Parent terms: part of hepatic primordium
Aspect: anatomical structure

Genes expressed here (6):
- Alb (albumin): (TS17, immunohistochemistry) PMID:15261829
- Hhex (hematopoietically expressed homeobox): (TS17, immunohistochemistry) PMID:17580084
- Hs6st1 (heparan sulfate 6-O-sulfotransferase 1): (TS17, RNA in situ) PMID:15499561
- Lyve1 (lymphatic vessel endothelial hyaluronan receptor 1): (TS17, immunohistochemistry) PMID:16502417
- Mycn (Mycn proto-oncogene, bHLH transcription factor): (TS17, RNA in situ) PMID:8404543
- Onecut2 (one cut domain, family member 2): (TS17, RNA in situ) PMID:12971999
